microRNA set: GO0048016 inositol phosphate mediated signaling
Species: Mus musculus
Database: miEAA, miRWalk GO mature

microRNAs (2):
- mmu-miR-124-3p
- mmu-miR-15a-5p
